# positive regulation of interleukin-4 production

Organism: Homo sapiens
Source: Harmonizome dataset GO Biological Process Annotations
Set type: biological process
Association: gene-biological process associations from curated gene annotations
Measurement: association by literature curation

Any process that activates or increases the frequency, rate, or extent of interleukin-4 production. (Gene Ontology, GO_0032753)

Genes (17):
CD3E, CD86, CEBPB, EPX, FOXP3, GATA3, HLA-E, IL20RB, IL33, IRF4, PRG2, PRKCQ, PRKCZ, RARA, SASH3, TNFSF4, ZP3

Link: http://amigo.geneontology.org/amigo/term/GO:0032753
